# hydrolase activity, acting on acid anhydrides, catalyzing transmembrane movement of substances

Organism: Homo sapiens
Source: Harmonizome dataset GO Molecular Function Annotations
Set type: molecular function
Association: gene-molecular function associations from curated gene annotations
Measurement: association by literature curation

Catalysis of the hydrolysis of an acid anhydride to directly drive the transport of a substance across a membrane. (Gene Ontology, GO_0016820)

Genes (96):
- ATP1A1 (ATPase Na+/K+ transporting subunit alpha 1)
- ATP6V1H (ATPase H+ transporting V1 subunit H)
- ABCC3 (ATP binding cassette subfamily C member 3)
- ABCD1 (ATP binding cassette subfamily D member 1)
- ATP4A (ATPase H+/K+ transporting subunit alpha)
- ABCC12 (ATP binding cassette subfamily C member 12)
- ABCA7 (ATP binding cassette subfamily A member 7)
- ATP6V1C1 (ATPase H+ transporting V1 subunit C1)
- ATP12A (ATPase H+/K+ transporting non-gastric alpha2 subunit)
- ABCC4 (ATP binding cassette subfamily C member 4 (PEL blood group))
- ATP6V1E1 (ATPase H+ transporting V1 subunit E1)
- ABCA4 (ATP binding cassette subfamily A member 4)
- ATP6V0A2 (ATPase H+ transporting V0 subunit a2)
- ATP6V1D (ATPase H+ transporting V1 subunit D)
- ATP6V1F (ATPase H+ transporting V1 subunit F)
- ATP6V0A4 (ATPase H+ transporting V0 subunit a4)
- ABCD4 (ATP binding cassette subfamily D member 4)
- PCYOX1 (prenylcysteine oxidase 1)
- ATP5PO (ATP synthase peripheral stalk subunit OSCP)
- ATP1A4 (ATPase Na+/K+ transporting subunit alpha 4)
- ABCC5 (ATP binding cassette subfamily C member 5)
- TCIRG1 (T cell immune regulator 1, ATPase H+ transporting V0 subunit a3)
- ATP5F1A (ATP synthase F1 subunit alpha)
- ATP1A3 (ATPase Na+/K+ transporting subunit alpha 3)
- ATP2A1 (ATPase sarcoplasmic/endoplasmic reticulum Ca2+ transporting 1)
- ATP8A1 (ATPase phospholipid transporting 8A1)
- ABCA8 (ATP binding cassette subfamily A member 8)
- ATP6V1B2 (ATPase H+ transporting V1 subunit B2)
- ATP5F1D (ATP synthase F1 subunit delta)
- ATP5PB (ATP synthase peripheral stalk-membrane subunit b)
- ATP2B4 (ATPase plasma membrane Ca2+ transporting 4)
- ATP5F1C (ATP synthase F1 subunit gamma)
- ATP1B1 (ATPase Na+/K+ transporting subunit beta 1)
- ATP1B3 (ATPase Na+/K+ transporting subunit beta 3)
- ABCC8 (ATP binding cassette subfamily C member 8)
- ABCG1 (ATP binding cassette subfamily G member 1)
- ATP5F1B (ATP synthase F1 subunit beta)
- ATP5F1E (ATP synthase F1 subunit epsilon)
- ABCG2 (ATP binding cassette subfamily G member 2 (JR blood group))
- ABCB6 (ATP binding cassette subfamily B member 6 (LAN blood group))
- ATP1A2 (ATPase Na+/K+ transporting subunit alpha 2)
- ABCA13 (ATP binding cassette subfamily A member 13)
- ABCC11 (ATP binding cassette subfamily C member 11)
- ATP6V1A (ATPase H+ transporting V1 subunit A)
- ABCB1 (ATP binding cassette subfamily B member 1)
- ATP7A (ATPase copper transporting alpha)
- ABCD2 (ATP binding cassette subfamily D member 2)
- ABCA6 (ATP binding cassette subfamily A member 6)
- ATP6V0C (ATPase H+ transporting V0 subunit c)
- ABCA3 (ATP binding cassette subfamily A member 3)
- ABCC2 (ATP binding cassette subfamily C member 2)
- ABCA10 (ATP binding cassette subfamily A member 10)
- ABCB5 (ATP binding cassette subfamily B member 5)
- ATP4B (ATPase H+/K+ transporting subunit beta)
- ATP2A3 (ATPase sarcoplasmic/endoplasmic reticulum Ca2+ transporting 3)
- ABCA12 (ATP binding cassette subfamily A member 12)
- ATP6V0E2 (ATPase H+ transporting V0 subunit e2)
- ABCA5 (ATP binding cassette subfamily A member 5)
- ABCC6 (ATP binding cassette subfamily C member 6)
- ABCB7 (ATP binding cassette subfamily B member 7)
- ATP6V1G2 (ATPase H+ transporting V1 subunit G2)
- ABCB8 (ATP binding cassette subfamily B member 8)
- ABCA1 (ATP binding cassette subfamily A member 1)
- ATP6V1C2 (ATPase H+ transporting V1 subunit C2)
- TAP2 (transporter 2, ATP binding cassette subfamily B member)
- ATP2B2 (ATPase plasma membrane Ca2+ transporting 2)
- ATP2B1 (ATPase plasma membrane Ca2+ transporting 1)
- CFTR (CF transmembrane conductance regulator)
- ATP7B (ATPase copper transporting beta)
- ATP2A2 (ATPase sarcoplasmic/endoplasmic reticulum Ca2+ transporting 2)
- ABCA9 (ATP binding cassette subfamily A member 9)
- ATP6V0A1 (ATPase H+ transporting V0 subunit a1)
- TAP1 (transporter 1, ATP binding cassette subfamily B member)
- ABCB4 (ATP binding cassette subfamily B member 4)
- ATP2C2 (ATPase secretory pathway Ca2+ transporting 2)
- ABCB11 (ATP binding cassette subfamily B member 11)
- TAPBP (TAP binding protein)
- ATP6V0D1 (ATPase H+ transporting V0 subunit d1)
- ABCC1 (ATP binding cassette subfamily C member 1 (ABCC1 blood group))
- ABCD3 (ATP binding cassette subfamily D member 3)
- ATP1B2 (ATPase Na+/K+ transporting subunit beta 2)
- ATP6V1B1 (ATPase H+ transporting V1 subunit B1)
- ABCC10 (ATP binding cassette subfamily C member 10)
- ABCC9 (ATP binding cassette subfamily C member 9)
- ATP2C1 (ATPase secretory pathway Ca2+ transporting 1)
- ATP6V1G3 (ATPase H+ transporting V1 subunit G3)
- ABCB10 (ATP binding cassette subfamily B member 10)
- ABCB9 (ATP binding cassette subfamily B member 9)
- ATP2B3 (ATPase plasma membrane Ca2+ transporting 3)
- ABCA2 (ATP binding cassette subfamily A member 2)
- ATP6V1G1 (ATPase H+ transporting V1 subunit G1)
- ATP6AP1L (ATPase H+ transporting accessory protein 1 like (pseudogene))
- ATP6V1E2 (ATPase H+ transporting V1 subunit E2)
- ATP6AP1 (ATPase H+ transporting accessory protein 1)
- FXYD2 (FXYD domain containing ion transport regulator 2)
- ATP6V0E1 (ATPase H+ transporting V0 subunit e1)

Link: http://amigo.geneontology.org/amigo/term/GO:0016820
